cortical cytoskeleton
Candida albicans SC5314, Gene Ontology annotations

The portion of the cytoskeleton that lies just beneath the plasma membrane.

Identifier: GO:0030863
Parent terms: is a cytoskeleton; part of cell cortex
Child terms with annotated genes: cortical actin cytoskeleton (55); cortical microtubule cytoskeleton (2); eisosome filament (2)
Aspect: cellular component
Evidence codes: IBA biological aspect of ancestor

Genes annotated directly (2):
- CAALFM_CR01180WA (uncharacterized protein): is active in, IBA
- ARC15 (Arc15p): is active in, IBA

Further genes annotated to more specific terms (57):
CDC10, DNM1, CAALFM_C401950WA, PIL1, RVS167, CAALFM_C204850CA, CAALFM_CR03520CA, BNI1, LSP1, RGD1, SPA2, TPD3, RGA2, CAALFM_C207640WA, KAR3, CDC14, CAALFM_C111250WA, BNR1, ABP1, MYO5, DBF2, CAALFM_C108840WA, CAALFM_C301510WA, COF1, ARP3,
CDC12, RVS162, TPM2, WAL1, SEC8, CDC42, ENT2, CMP1, CAALFM_CR00600CA, MLC1, MYO2, IQG1, CAALFM_C106700WA, CAALFM_C209710CA, CRN1, SLA2, RVS161, GSC1, ACT1, ARC18, CST20, CDC3, INT1, HOF1, CHC1,
MYO1, CLC1, ARP2, SSU81, BMH1, SAC6, CAALFM_C600660CA
